Organism: Homo sapiens
Source: Harmonizome dataset GeneSigDB Published Gene Signatures
Set type: PubMedID
Association: gene-PubMedID associations by PubMedID of publication reporting gene signature
Measurement: association by data aggregation

Genes (65):
APP, ATF2, BCAP29, BEX3, BNIP2, CACNA1A, CACNA1D, CACNA1E, CACNA2D2, CACNB1, CASP6, CDC25B, CDKN2C, CLU, CYLD, DAPK1, E2F1, EGLN3, EIF2AK2, FGF10, FGFR2, GADD45B, GAS1, GAS2L1, GAS2L3,
GAS7, GLRX2, GRB2, HIPK2, JUN, MAP3K1, MAP3K14, MAPK8IP1, MAPT, PDCD10, PPP3CA, PPP3CC, PRKCA, PRKCG, PSMA1, PSMA2, PSMA3, PSMA4, PSMA5, PSMA6, PSMA7, RAD21, RASGRF1, RRAS2, SCARB1,
SOS1, STAMBPL1, TGFBR2, UBE2D1, UBE2E1, UCHL3, UHMK1, UNC5B, USP22, USP27X, USP28, USP32, USP40, USP6, ZBTB16

Gene set: 19252174-Table3
Study: PMID:19252174
Link: http://genesigdb.org/genesigdb/signaturedetail.jsp?signatureId=19252174-Table3
